GO term: FAD transport
Species: Candida albicans SC5314
Database: Gene Ontology annotations
Description: The directed movement of flavin-adenine dinucleotide (FAD) into, out of or within a cell, or between cells, by means of some agent such as a transporter or pore. FAD forms the coenzyme of the prosthetic group of various flavoprotein oxidoreductase enzymes, in which it functions as an electron acceptor by being reversibly converted to its reduced form.
Identifier: GO:0015883
Synonyms: flavin adenine dinucleotide transport; flavin-adenine dinucleotide transport
Parent terms: is a nucleotide transport
Aspect: biological process
Evidence codes: ISS sequence or structural similarity

Genes annotated directly (3):
- FLC1 (putative flavin adenine dinucleotide transporter): acts upstream of or within, ISS PMID:16717099
- FLC2 (flavin adenine dinucleotide transporter): acts upstream of or within, ISS PMID:16717099
- FLC3 (Flc3p): acts upstream of or within, ISS PMID:16717099
